# MP:0003962 abnormal adrenaline level

Organism: Mus musculus
Source: Enrichr library MGI Mammalian Phenotype 2017
Set type: genes associated with a phenotype

Genes (11):
- Ube3a (ubiquitin protein ligase E3A)
- Slc23a2 (solute carrier family 23 (nucleobase transporters), member 2)
- Adcyap1 (adenylate cyclase activating polypeptide 1)
- Nr3c1 (nuclear receptor subfamily 3, group C, member 1)
- Pomc (pro-opiomelanocortin-alpha)
- Chga (chromogranin A)
- Th (tyrosine hydroxylase)
- Agtr2 (angiotensin II receptor, type 2)
- Pnmt (phenylethanolamine-N-methyltransferase)
- Chgb (chromogranin B)
- Cyp11a1 (cytochrome P450, family 11, subfamily a, polypeptide 1)
